Pericyte, Kidney
Homo sapiens, CellMarker 2.0

Cell Ontology: CL:0000669
Papers: Kidney Int. Kidney international 2020 (PMID 32918942) | Molecular characterization of the human kidney interstitium in health and disease. Science advances 2021 (PMID 33568476) | Multiplexed droplet single-cell sequencing (Mux-Seq) of normal and transplant kidney. American journal of transplantation : official journal of the American Society of 2021 (PMID 34687145) | Integrative Omics Analysis Unravels Microvascular Inflammation-Related Pathways in Kidney Allograft Biopsies. Frontiers in immunology 2021 (PMID 34795664) | How Many Cell Types Are in the Kidney and What Do They Do. Annual review of physiology 2021 (PMID 34843404) | Identification of kidney injury released circulating osteopontin as causal agent of respiratory failure. Science advances 2022 (PMID 35213222)
Tissue: Kidney
Condition: normal

Marker genes (15):
- KAT14 (lysine acetyltransferase 14): reported as ATAC2; experiment (PMID 34795664)
- COL3A1 (collagen type III alpha 1 chain): experiment (PMID 32918942)
- POSTN (periostin): experiment (PMID 35213222)
- PDGFRB (platelet derived growth factor receptor beta): review (PMID 34843404)
- MEIS1 (Meis homeobox 1): experiment (PMID 32918942)
- PDGFRβ: experiment (PMID 32918942)
- ACTA2 (actin alpha 2, smooth muscle): experiment (PMID 34687145)
- TAGLN (transgelin): review (PMID 34843404)
- VIM (vimentin): review (PMID 34843404)
- COL1A1 (collagen type I alpha 1 chain): experiment (PMID 32918942)
- MEIS2 (Meis homeobox 2): experiment (PMID 32918942)
- SYNM (synemin): experiment (PMID 33568476)
- MYH11 (myosin heavy chain 11): review (PMID 34843404)
- CSPG4 (chondroitin sulfate proteoglycan 4): reported as NG2; experiment (PMID 32918942)
- PDGFRα: experiment (PMID 32918942)
